Kinase: CLK4 (CDC like kinase 4)
Species: Homo sapiens
Database: KEA3, PhosphoNetworks.rawKSI library
Content: substrates found on protein microarrays (PhosphoNetworks)

Substrates (43):
ACAP2 BAX CARHSP1 CCDC40 CD59 CHGB CRIP2 CSRP2 EIF4H EXOSC5 FIP1L1 GATA3 HMGN1 HNRNPK KHDC4 KHDRBS2 LAS1L LIG1 LRRFIP1 MAGEA4 MAGEA9 MAPKAP1 MRPL10 MTA1 NUDT3
OTUD7B PDCD5 R3HDM2 RBBP5 RBPMS RUNX1T1 RUVBL1 RUVBL2 SAFB2 SET TCEAL6 TDP2 XPA XRCC4 YWHAE ZDHHC5 ZNF277 ZYX
